Compounds and their targets, Probes & Drugs
Organism: Homo sapiens

PD193271: ABFB (inhibitor; covalent); ABFA (inhibitor; covalent)
ML257: ABHD10 (biochemical pActivity 7.52)
JJH350: ABHD12 (biochemical pActivity 6.4)
DO264: ABHD12 (inhibitor; biochemical pActivity 7.96; cellular pActivity 7.59)
KC01: ABHD16A (biochemical pActivity 7.05; cellular pActivity 6.7)
ABD957: ABHD17B (inhibitor; cellular pActivity 7.54)
PD137153: ABHD6 (biochemical pActivity 5.1); DAGLA (covalent; biochemical pActivity 7.0; cellular pActivity 7.0)
PD170404: ABHD6 (biochemical pActivity 5.28); MGLL (covalent; biochemical pActivity 8.4)
PD170381: ABHD6 (biochemical pActivity 5.42); PLA2G7 (biochemical pActivity 5.82); MGLL (covalent; biochemical pActivity 9.64)
PD137158: ABHD6 (biochemical pActivity 5.5); DAGLA (covalent; biochemical pActivity 6.4; cellular pActivity 6.4)
PD137149: ABHD6 (biochemical pActivity 5.5); DAGLA (covalent; biochemical pActivity 6.8; cellular pActivity 6.8)
PD170383: ABHD6 (biochemical pActivity 5.75); MGLL (covalent; biochemical pActivity 10.7); PLA2G7 (biochemical pActivity 5.0)
PD170385: ABHD6 (biochemical pActivity 5.89); MGLL (covalent; biochemical pActivity 8.96)
PD170390: ABHD6 (biochemical pActivity 5.89); PLA2G7 (biochemical pActivity 6.09); MGLL (covalent; biochemical pActivity 10.52)
PD170399: ABHD6 (biochemical pActivity 6.03); MGLL (covalent; biochemical pActivity 8.7); PLA2G7 (biochemical pActivity 5.75)
LEI-106: ABHD6 (biochemical pActivity 6.1; cellular pActivity 6.1); DAGLA (biochemical pActivity 7.75; cellular pActivity 6.16)
PD170401: ABHD6 (biochemical pActivity 6.27); MGLL (covalent; biochemical pActivity 8.7); PLA2G7 (biochemical pActivity 5.7)
WWL 123: ABHD6 (biochemical pActivity 6.37)
PD137159: ABHD6 (biochemical pActivity 6.6); DAGLA (covalent; biochemical pActivity 7.7; cellular pActivity 7.7)
PD137139: ABHD6 (biochemical pActivity 6.6); DAGLA (covalent; biochemical pActivity 8.2; cellular pActivity 8.2)
PD137160: ABHD6 (biochemical pActivity 6.6); DAGLA (covalent; biochemical pActivity 8.3; cellular pActivity 8.3)
PD137140: ABHD6 (biochemical pActivity 6.7); DAGLA (covalent; biochemical pActivity 5.2; cellular pActivity 5.2)
PD137155: ABHD6 (biochemical pActivity 6.7); DAGLA (covalent; biochemical pActivity 8.3; cellular pActivity 8.3)
PD137156: ABHD6 (biochemical pActivity 6.7); DAGLA (covalent; biochemical pActivity 8.3; cellular pActivity 8.3)
PD170375: ABHD6 (biochemical pActivity 6.74); PLA2G7 (biochemical pActivity 7.58); MGLL (covalent; biochemical pActivity 8.52)
PD170378: ABHD6 (biochemical pActivity 6.77); PLA2G7 (biochemical pActivity 6.03); MGLL (covalent; biochemical pActivity 11.0)
PD137161: ABHD6 (biochemical pActivity 6.8); DAGLA (covalent; biochemical pActivity 8.1; cellular pActivity 8.1)
PD137150: ABHD6 (biochemical pActivity 6.8); DAGLA (covalent; biochemical pActivity 8.5; cellular pActivity 8.5)
PD136789: ABHD6 (biochemical pActivity 7.22); FAAH (covalent; biochemical pActivity 7.1); MGLL (biochemical pActivity 6.92)
PD137143: ABHD6 (biochemical pActivity 7.4); DAGLA (covalent; biochemical pActivity 7.6; cellular pActivity 7.6); DAGLB (cellular pActivity 7.1)
(R)-KT109: ABHD6 (biochemical pActivity 8.6; cellular pActivity 8.6); DAGLA (covalent; biochemical pActivity 8.35; cellular pActivity 8.35)
JZP 430: ABHD6 (cellular pActivity 7.05)
KT195: ABHD6 (covalent)
ML225 Analog: ABHD6 (covalent)
ML225 Analog: ABHD6 (covalent)
PD136707: ABHD6 (covalent)
PD136708: ABHD6 (covalent)
PD136709: ABHD6 (covalent)
PD136710: ABHD6 (covalent)
PD136711: ABHD6 (covalent)
